Organism: Gallus gallus
Source: Gene Ontology annotations
Aspect: biological process
Evidence codes: IEA electronic annotation

Genes annotated directly (1):
- GJA5 (gap junction protein alpha 5): involved in, IEA

Further genes annotated to more specific terms (1):
GJC3

GO term: cell communication by electrical coupling involved in cardiac conduction
The process that mediates signaling interactions between one cell and another cell by transfer of current between their adjacent cytoplasms via intercellular protein channels and contributes to the process of cardiac conduction.
Identifier: GO:0086064
Parent terms: is a cell communication by electrical coupling; is a cell communication involved in cardiac conduction
Child terms with annotated genes: atrial cardiac muscle cell to AV node cell communication by electrical coupling (1); AV node cell to bundle of His cell communication by electrical coupling (2); bundle of His cell to Purkinje myocyte communication by electrical coupling (1)
